Gene list: Plaque, Amyloid
Species: Homo sapiens
Database: Enrichr library PhenGenI Association 2021
Set type: genes mapped to variants associated with a trait
Resource: https://www.ncbi.nlm.nih.gov/gap/phegeni

Genes (35):
RPL23AP54, FHIT, KCNG1, ECRG4, MOCS3, CHRM3, NCK2, COX20, ACTBL2, RNU7-51P, HSP90B2P, BTF3P15, SLCO3A1, MTND3P1, LOC401040, PGAM1P1, MCPH1, ENSAP2, CFAP20DC-AS1, MIR2467, LINC00540, IL1RAP, JAM2, SLC38A7, RPL21P91,
C1RL-AS1, GOT2, RPL37P8, GALNT7, COX7A1, NECTIN2, PXDNL, RPL7P5, UBR3, ACSM2B
